Factor: sdc-1 (C2H2-type domain-containing protein;Zinc finger protein sdc-1)
Species: Caenorhabditis elegans
Database: ChIP-Atlas target genes
Method: ChIP-seq peaks within 1 kb of the transcription start site, averaged over public experiments; at most 1,000 genes are listed

Genes ranked by mean peak score (531):
F55G7.1, C26H9A.3, T04G9.6, C55C3.8, fbxb-58, T27A8.7, ins-39, Y62H9A.9, trf-2, frm-5.2, pcrg-1, E04F6.6, C04A11.5, C11G6.2, Y62E10A.3, T13C5.6, C14F11.7, mpk-2, B0284.3, jmjd-3.3, Y8A9A.2, Y57G11C.8, Y80D4G.2, klp-6, F55A11.6,
R11.4, sre-47, ints-8, clec-223, clec-9, F39E9.14, T24D8.6, frm-7, F55C5.17, D2096.7, Y62H9A.7, srh-246, pdl-1, Y51B9A.5, cfim-2, sre-23, T02E1.2, gcy-33, cpr-9, Y23H5B.3, chst-1, C41C4.9, wrt-3, fbxa-75, D1046.2,
cblc-1, ZK546.2, ZK546.19, ins-13, ppat-1, Y61B8B.3, cyn-3, Y75B12B.11, C14B9.3, ZK1321.4, col-181, K02C4.2, egl-17, T27A3.8, asp-19, Y1A5A.1, C36E8.6, ZK1248.17, H41C03.3, egg-5, F28H6.7, Y57G11C.1130, spe-15, gst-27, gst-26,
sre-13, rgs-8.2, rgs-8.1, F54B11.9, F54B11.8, ZK816.3, Y71A12B.12, M04B2.7, wdr-83, Y105C5A.10, nhr-255, K08D8.6, K08D8.1, M02F4.2, atgp-2, dhs-8, ugt-24, sec-15, C49A9.6, C28G1.2, T13G4.4, C04A2.15, fbxa-190, F56C3.7, clc-23,
unc-58, fbxl-4, cye-1, mma-1, cox-6A, F33G12.3, str-52, srbc-20, Y57G11C.22, smvt-1, Y47H10A.4, twk-5, mrps-28, slc-17.6, sdc-2, K07E3.2, ets-5, F14B6.3, W01D2.3, aqp-9, age-1, C04C11.25, sdz-19, twk-48, tba-7,
ttr-57, F46B3.23, elk-2, F56C3.1, fbxa-221, scrm-6, F02E11.7, srx-125, irld-1, Y54G2A.45, F52D2.7, C16C8.10, haf-9, W09G10.9, egas-1, nfm-1, anmt-2, nas-10, inft-2, srt-28, C24B9.3, clec-122, ZK1053.2, Y43F4A.4, his-56,
his-55, his-46, his-45, F42F12.14, F42F12.11, pqn-79, pqn-76, nhr-247, F14F7.5, his-66, his-65, his-58, his-57, his-47, cyp-31A2, W07G1.1, agns-1, ZK622.4, snx-17, Y54B9A.1, snf-7, B0035.21, K08E7.8, his-18, his-17,
frpr-13, his-6, his-5, otpl-1, his-64, his-63, mpc-1, R07E5.11, his-50, his-49, his-28, his-27, K06C4.1, F07B7.8, gasr-8, pot-3, col-185, C11E4.8, etfr-1, col-52, his-48, Y81B9A.2, Y71A12C.2, K09C6.2, ZC395.11,
srj-38, C01C4.3, F55B11.5, F59C12.4, T25E4.1, clec-126, oac-12, spig-12, T22B2.3, T26C11.2, his-60, his-59, C50F7.5, F12D9.2, C53C11.4, Y65A5A.1, rpn-8, mrps-6, M01H9.5, R11A5.6, nhr-141, nsph-3.1, fmo-2, F21H12.3, K09E9.1,
F57A10.2, smrn-1, fbxb-106, srz-70, C09G12.5, T04B8.1, BE10.5, BE10.3, ser-2, gst-18, gst-17, rol-1, his-44, his-43, his-16, his-15, his-12, his-11, thoc-7, arrd-24, math-46, R12A1.3, nssp-50, Y22D7AL.6, Y60C6A.2,
C03F11.4, mlc-7, K05F1.6, pqn-90, flp-23, F22B7.9, ZK154.6, ZK154.5, Y43C5B.2, T04D3.8, his-54, his-53, his-52, his-51, his-22, his-21, his-20, his-19, ftn-1, H37A05.4, Y4C6B.3, col-126, saeg-1, mps-3, T06A4.3,
T06A4.1, F28F9.3, Y52B11A.8, sre-46, ZC262.7, dos-1, abu-5, faxc-2, Y13C8A.1, col-85, spe-10, pqn-2, his-2, his-1, lin-42, his-4, his-3, F19B6.3, C04B4.1, nhr-121, Y53F4B.26, T25D1.3, K01A12.3, col-127, Y37D8A.8,
spe-9, twk-13, trap-2, srv-21, sor-3, ile-2, pqn-91, pgp-14, csp-2, ZK622.1, vha-12, col-54, pqn-78, T24B8.3, col-155, lipl-5, his-34, his-33, his-30, his-29, bet-2, abu-8, his-62, his-61, F54C8.6,
C37A5.7, F08G5.3, C16B8.3, C52G5.2, upp-1, his-8, his-7, dpy-14, shc-3, C35E7.9, rocf-1, pqn-71, ZC412.5, ZC412.10, gcy-35, T04D3.5, srg-34, Y17D7C.2, F54H12.10, coel-1, srd-44, lim-8, cht-4, Y37D8A.5, Y17D7C.6,
K12C11.1, F31B12.3, ins-19, mpz-3, clec-12, algn-7, his-9, his-26, his-25, his-24, his-14, his-13, his-10, ssq-3, ZC477.7, nlp-4, Y43F8B.2, F59C6.18, C17H11.4, mvk-1, abu-1, ajm-1, Y60C6A.3, Y60C6A.1, Y105C5B.9,
W03F9.9, srz-32, Y49F6B.19, his-68, his-67, alg-5, mig-38, abu-10, F40F11.3, his-40, his-38, ugt-50, Y73F4A.1, M70.1, D2062.1, tyr-6, tyr-5, rga-2, kin-1, col-138, rfgp-1, C29F7.2, nsph-3.2, sra-18, vps-50,
twk-10, ptc-1, nurf-1, lmp-1, lipl-4, fil-1, cey-4, Y43F8B.3, Y5H2A.4, clh-1, hsp-16.49, hsp-16.11, hsp-16.1, R03H10.4, zim-1, sams-1, prx-2, neto-1, bli-6, ZK809.1, nsph-4.2, nsph-4.1, Y51A2B.5, Y51A2B.4, znf-236,
R05D7.2, abu-15, hrg-6, fbxa-12, enu-3.6, col-154, gtnt-32, srbc-60, srbc-59, serp-1.1, pck-3, parp-1, lgc-31, lgc-19, hil-2, grl-26, col-37, Y105C5B.17, F54D5.5, F35B3.3, col-9, col-44, Y51F10.4, F54E12.2, Y70C5C.1,
skr-15, pat-12, fbxb-3, cpr-4, ZK1010.5, F44E5.4, F37C4.5, F13C5.2, C28G1.10, Y5H2A.1, Y39E4B.6, W03G1.5, sqt-1, pqn-57, math-38, col-169, abu-9, abu-2, aat-3, W10C4.1, gtnt-47, gtnt-46, R09F10.1, mdt-26, ift-43,
F11A6.16, srd-28, hgap-1, fipr-23, fbxa-140, ech-7, dys-1, col-129, Y65B4A.4, F36D1.5, F36D1.10, vha-13, tos-1, miz-1, cept-2, gpd-1, T09F3.4, srh-19, col-160, col-159, twf-2, srt-69, srg-26, cpr-6, Y48C3A.5,
spi-2, pph-2, C08F1.8, tnt-3, srp-3, Y32G9A.5, sre-43, srd-27, pqn-80, pck-1, cey-1, T26E4.9, T26E4.18, pqn-59, nspb-10, his-72, dpy-17, col-130, ZK180.6, W09G12.9, F26D2.14, F26D2.13, math-41, fbxa-36, dpy-8,
col-62, Y32G9B.1, etr-1, asp-3, pugs-10, B0334.10
